cellular response to thyrotropin-releasing hormone
Mus musculus, Gene Ontology annotations

Any process that results in a change in state or activity of a cell (in terms of movement, secretion, enzyme production, gene expression, etc.) as a result of a thyrotropin-releasing hormone (TRH) stimulus. TRH increases the secretion of thyroid-stimulating hormone by the anterior pituitary.

Identifier: GO:1905229
Synonyms: cellular response to protirelin
Parent terms: is a cellular response to peptide hormone stimulus; is a response to thyrotropin-releasing hormone
Aspect: biological process
Evidence codes: IEA electronic annotation; ISO sequence orthology; ISS sequence or structural similarity

Genes annotated directly (1):
- Tshr (thyroid stimulating hormone receptor): involved in, ISS; IEA; ISO
